Organism: Caenorhabditis elegans
Source: WormEnrichr library GO Biological Process GeneRIF
Set type: genes linked to the term through PubMed papers that mention both

Genes (9):
aak-2, blmp-1, cep-1, clk-1, daf-16, glr-1, mdt-15, nhr-49, pmk-3

Gene set: aerobic respiration (GO:0009060)
